# forebrain radial glial cell differentiation

Organism: Macaca mulatta
Source: Gene Ontology annotations
Aspect: biological process
Evidence codes: IEA electronic annotation

The process in which neuroepithelial cells of the neural tube give rise to radial glial cells, specialized bipotential progenitors cells of the forebrain. Differentiation includes the processes involved in commitment of a cell to a specific fate.

Genes annotated directly (1):
- METTL14 (methyltransferase 14, N6-adenosine-methyltransferase non-catalytic subunit): involved in, IEA

Identifier: GO:0021861
Synonyms: radial glial cell differentiation in forebrain
Parent terms: is a radial glial cell differentiation; part of forebrain generation of neurons
